# X-linked deafness 1

Organism: Xenopus laevis
Source: Alliance of Genome Resources disease annotations
Evidence codes: IEA electronic annotation

An X-linked nonsyndromic deafness characterized by congenital profound sensorineural hearing loss in males and mild to moderate high-frequency hearing loss in heterozygous females that has material basis in mutation in the PRPS1 gene on chromosome Xq22.3.

Associated genes (1):
- prps1.L (phosphoribosyl pyrophosphate synthetase 1 L homeolog): implicated via orthology, IEA based on PRPS1 (Hsa)

Identifier: DOID:0111739
Synonyms: DFN2; DFNX1; hearing loss, X-linked 1; X-linked deafness 2, sensorineural congenital
Parent terms: is a X-linked nonsyndromic deafness
